# FOS

Organism: Homo sapiens
Source: Enrichr library BioPlex 2017
Set type: proteins that physically interact with the named protein or belong to its complex
Resource: http://bioplex.hms.harvard.edu/

Genes (10):
- DET1 (DET1 partner of COP1 E3 ubiquitin ligase)
- JUNB (JunB proto-oncogene, AP-1 transcription factor subunit)
- ATF7 (activating transcription factor 7)
- STK40 (serine/threonine kinase 40)
- CREB5 (cAMP responsive element binding protein 5)
- JUN (Jun proto-oncogene, AP-1 transcription factor subunit)
- COP1 (COP1 E3 ubiquitin ligase)
- VARS1 (valyl-tRNA synthetase 1)
- JUND (JunD proto-oncogene, AP-1 transcription factor subunit)
- ATF2 (activating transcription factor 2)
